cerebral malaria
Rattus norvegicus, Alliance of Genome Resources disease annotations

A malaria that involves neurologic damage resulting from blockage of the blood vessels, caused due to the infection of the red blood cells by Plasmodium species.

Identifier: DOID:14069
Synonyms: malarial encephalitis; Malaria Meningitis
Parent terms: is a malaria; is a Central Nervous System Protozoal Infections
Evidence codes: IEA electronic annotation

Associated genes (2):
- Ace2 (angiotensin converting enzyme 2): implicated via orthology, IEA based on ACE2 (Hsa)
- Nrg1 (neuregulin 1): implicated via orthology, IEA based on NRG1 (Hsa)
